Organism: Homo sapiens
Source: Harmonizome dataset GO Biological Process Annotations 2025
Set type: biological process
Association: gene-biological process associations from curated gene annotations
Measurement: association by literature curation

Genes (18):
ABCG1 APOA1 APOE CES1 FGF1 GNAI1 KPNB1 LDLRAP1 MAPK1 MBTPS2 PAQR3 PRKAA1 PRKCA QKI SCAP SREBF1 SREBF2 STARD4

Gene set: positive regulation of cholesterol metabolic process
Any process that increases the rate, frequency, or extent of cholesterol metabolism, the chemical reactions and pathways involving cholesterol, cholest-5-en-3 beta-ol, the principal sterol of vertebrates and the precursor of many steroids, including bile acids and steroid hormones. (Gene Ontology, GO_0090205)
Link: http://amigo.geneontology.org/amigo/term/GO:0090205
